# VPS72

Organism: Homo sapiens
Source: Enrichr library BioPlex 2017
Set type: proteins that physically interact with the named protein or belong to its complex
Resource: http://bioplex.hms.harvard.edu/

Genes (17):
- CARD8 (caspase recruitment domain family member 8)
- FOXR1 (forkhead box R1)
- FOXR2 (forkhead box R2)
- H2BC1 (H2B clustered histone 1)
- KAT5 (lysine acetyltransferase 5)
- MEAF6 (MYST/Esa1 associated factor 6)
- MORF4L1 (mortality factor 4 like 1)
- MORF4L2 (mortality factor 4 like 2)
- MRGBP (MRG domain binding protein)
- MYCL (MYCL proto-oncogene, bHLH transcription factor)
- NFATC2IP (nuclear factor of activated T cells 2 interacting protein)
- P4HA3 (prolyl 4-hydroxylase subunit alpha 3)
- PLAC1 (placenta associated 1)
- QPRT (quinolinate phosphoribosyltransferase)
- RUVBL1 (RuvB like AAA ATPase 1)
- RUVBL2 (RuvB like AAA ATPase 2)
- YEATS4 (YEATS domain containing 4)
